segmental nerve root glial cell
Drosophila melanogaster, Alliance of Genome Resources curated wild-type expression

Glial cell associated with the segmental nerve root. This is a neuropil associated glial cell (Ito et al., 1995) that develops from neuroblast NB1-3 (Hartenstein, 2011).

Identifier: FBbt:00001307
Synonyms: SNG
Parent terms: is a ectodermal derivative; is a larval VNC neuropil glial cell; is a embryonic/larval lateral glial cell; is a nerve root glial cell; part of larval segmental nerve root
Child terms with annotated genes: lateral segmental nerve root glial cell (5)

Genes expressed here (2):
- Ntan1 (N-terminal amidohydrolase 1): (embryonic stage 16, in situ reporter) PMID:28306125
- loco (locomotion defects): (embryonic stage 16, in situ reporter) PMID:8033206; (embryonic stage 16, in situ reporter) PMID:28306125; 4 more

Further genes annotated to more specific terms (5):
bero H15 ftz nrv2 eEF1alpha1
